CD79B (Homo sapiens): relations recorded in MSigDB transcription factor motif sets

CD79B has its expression controlled by EBF2; ELF1; ELF2; GABPA; GABPB2; HOXA9; MAF; MEIS1; OR5I1; PAX4; POU2F1; REPIN1; SPI1; TAL1; TCF3; TCF4; TFAP4; ZBTB18.